# Autoinflammatory Disease

Organism: Homo sapiens
Source: Harmonizome dataset DisGeNET Gene-Disease Associations
Set type: disease
Association: gene-disease associations curated from genetic association studies
Measurement: genetic association by data aggregation from genome-wide association and other genetic association studies

Genes (80):
- ACTB (actin beta)
- ADA2 (adenosine deaminase 2)
- ATN1 (atrophin 1)
- ATP6AP2 (ATPase H+ transporting accessory protein 2)
- CAPS (calcyphosine)
- CARD8 (caspase recruitment domain family member 8)
- CASP1 (caspase 1)
- CGAS (cyclic GMP-AMP synthase)
- CRP (C-reactive protein)
- CTLA4 (cytotoxic T-lymphocyte associated protein 4)
- DICER1 (dicer 1, ribonuclease III)
- DNASE2 (deoxyribonuclease 2, lysosomal)
- DPP9 (dipeptidyl peptidase 9)
- ELK3 (ETS transcription factor ELK3)
- EPHB1 (EPH receptor B1)
- ERAP1 (endoplasmic reticulum aminopeptidase 1)
- FOXP3 (forkhead box P3)
- GLI3 (GLI family zinc finger 3)
- GSDMD (gasdermin D)
- IFIH1 (interferon induced with helicase C domain 1)
- IFNA1 (interferon alpha 1)
- IFNA13 (interferon alpha 13)
- IFNG (interferon gamma)
- IKBKG (inhibitor of nuclear factor kappa B kinase regulatory subunit gamma)
- IL10 (interleukin 10)
- IL17A (interleukin 17A)
- IL18 (interleukin 18)
- IL1A (interleukin 1 alpha)
- IL1B (interleukin 1 beta)
- IL1RN (interleukin 1 receptor antagonist)
- IL36R (interleukin 36 receptor)
- IL36RN (interleukin 36 receptor antagonist)
- IL6 (interleukin 6)
- IRAK4 (interleukin 1 receptor associated kinase 4)
- ISG15 (ISG15 ubiquitin like modifier)
- ITGAX (integrin subunit alpha X)
- LRP1 (LDL receptor related protein 1)
- MDK (midkine)
- MEFV (MEFV innate immunity regulator, pyrin)
- MVK (mevalonate kinase)
- MYD88 (MYD88 innate immune signal transduction adaptor)
- NDFIP1 (Nedd4 family interacting protein 1)
- NECTIN1 (nectin cell adhesion molecule 1)
- NFKB1 (nuclear factor kappa B subunit 1)
- NLRC3 (NLR family CARD domain containing 3)
- NLRC4 (NLR family CARD domain containing 4)
- NLRP1 (NLR family pyrin domain containing 1)
- NLRP12 (NLR family pyrin domain containing 12)
- NLRP3 (NLR family pyrin domain containing 3)
- NOD2 (nucleotide binding oligomerization domain containing 2)
- NR1I2 (nuclear receptor subfamily 1 group I member 2)
- OTULIN (OTU deubiquitinase with linear linkage specificity)
- PAPPA (pappalysin 1)
- PLCG2 (phospholipase C gamma 2)
- PMAIP1 (phorbol-12-myristate-13-acetate-induced protein 1)
- PPP1R15A (protein phosphatase 1 regulatory subunit 15A)
- PRLR (prolactin receptor)
- PSMB8 (proteasome 20S subunit beta 8)
- PSTPIP1 (proline-serine-threonine phosphatase interacting protein 1)
- PSTPIP2 (proline-serine-threonine phosphatase interacting protein 2)
- PTPN18 (protein tyrosine phosphatase non-receptor type 18)
- PTPN6 (protein tyrosine phosphatase non-receptor type 6)
- PYCARD (PYD and CARD domain containing)
- RAB6A (RAB6A, member RAS oncogene family)
- RIPK1 (receptor interacting serine/threonine kinase 1)
- RNF31 (ring finger protein 31)
- S100A1 (S100 calcium binding protein A1)
- S100B (S100 calcium binding protein B)
- SERPINB9 (serpin family B member 9)
- SLC6A2 (solute carrier family 6 member 2)
- SLPI (secretory leukocyte peptidase inhibitor)
- STIM1 (stromal interaction molecule 1)
- STING1 (stimulator of interferon response cGAMP interactor 1)
- STS (steroid sulfatase)
- TLR4 (toll like receptor 4)
- TNF (tumor necrosis factor)
- TNFAIP3 (TNF alpha induced protein 3)
- TNFRSF1A (TNF receptor superfamily member 1A)
- VDR (vitamin D receptor)
- WDR1 (WD repeat domain 1)

Link: https://www.disgenet.org/browser/0/1/0/C3267073
